# phosphoribosylamine-glycine ligase activity

Organism: Candida tropicalis MYA-3404
Source: Gene Ontology annotations
Aspect: molecular function
Evidence codes: IEA electronic annotation

Catalysis of the reaction: 5-phospho-D-ribosylamine + ATP + glycine = N(1)-(5-phospho-D-ribosyl)glycinamide + ADP + 2 H+ + phosphate.

Genes annotated directly (1):
- ADE5,7 (bifunctional aminoimidazole ribotide synthase/glycinamide ribotide synthase): enables, IEA

Identifier: GO:0004637
Parent terms: is a ligase activity, forming carbon-nitrogen bonds
